Organism: Homo sapiens
Source: Harmonizome dataset DGIdb Drug Targets 2026
Set type: drug
Association: protein-drug associations by data aggregation and curation
Measurement: association by data aggregation

Genes (10):
- SLC22A11 (solute carrier family 22 member 11)
- SLC22A8 (solute carrier family 22 member 8)
- SLC22A6 (solute carrier family 22 member 6)
- TAS2R38 (taste 2 receptor member 38)
- TAS2R16 (taste 2 receptor member 16)
- SLCO1C1 (solute carrier organic anion transporter family member 1C1)
- ABCC1 (ATP binding cassette subfamily C member 1 (ABCC1 blood group))
- ABCB1 (ATP binding cassette subfamily B member 1)
- G6PD (glucose-6-phosphate dehydrogenase)
- AR (androgen receptor)

Gene list: PROBENECID
Link: https://dgidb.org/results?searchType=drug&searchTerms=PROBENECID
